# ZNF81 (zinc finger protein 81)

Organism: Homo sapiens
Source: ChEA3 tissue library, prostate
Content: genes co-expressed with the factor in samples of this tissue

Co-expressed genes (300):
RLIM, TET2, ERCC6L2, PIK3C2A, FNIP1, RANBP2, ZNF808, ZNF780A, AFF4, XRN1, CRYBG3, KRABD5, ZNF782, KIDINS220, ATAD2B, TRPM7, USP15, STX17, BIRC6, MAP3K2, LATS1, UBN2, RC3H1, VPS13C, HELZ,
CLASP2, MGA, VCPIP1, USP37, ZNF780B, SETX, ZNF197, ZNF441, GDAP2, NFAT5, ZNF708, THAP6, FRYL, ZNF701, ZNF28, CCDC171, AKAP11, TRIP11, USP45, USP34, BRWD1, UBR3, DOP1A, RAPGEF6, CREB1,
INTS6, ZNF621, DENND4C, PTPN4, MBD5, PUS7L, CEP350, RBM12B, WDFY3, ARID2, FER, USP47, HIPK3, LCOR, ZDHHC21, TMEM106B, NUFIP2, INO80D, BMPR2, POLK, ZNF480, TAB3, ZNF493, USP9X, USF3,
SECISBP2L, KIAA0825, EPC1, ASH1L, CCDC186, TAOK1, TAF1, BRAF, ARHGEF12, ZNF407, ZNF254, CLCN5, AVL9, RALGAPA1, ZNF280D, ZNF528, ZNF529, ZBTB37, KMT2C, SLC9A7, WDR7, TMOD2, MYSM1, CNOT4, RNF169,
BRWD3, APC, NAPG, ERCC6, B4GALNT2, CDK12, ZNF451, NF1, ZNF776, TIGD1, DENND4A, TRIM33, ATG2B, ZBED6, RP11-484L7.2, PIKFYVE, ZNF141, ZNF470, FBXL4, KANSL1L, DDHD1, GPATCH2L, ATF7IP, ALS2, USP6NL,
CHIC1, ZNF852, ZNF233, DNAJB14, RP11-453N18.1, ATP7A, RAPGEF2, LNPEP, HYCC2, TLK2, CPEB4, CPLANE1, CAPN7, CCNT2, ZNF507, PHC3, ZFYVE16, AFG2A, MYO9A, SMG1, KDM7A, ZNF510, BLTP1, BMP2K, ZNF429,
PPIP5K2, POU5F2, NPAP1, POFUT3, ZNF586, KAT6A, MED13, SCAF8, DYNAP, AL354822.1, ERVW-1, ZNF431, ARRDC3, BBIP1, TOR1AIP2, UBR1, ZNF442, PPM1D, PHF3, ZNF417, RBAK, RELCH, ZNF562, HERC1, SPICE1,
ZNF134, NXNL2, ZNF225, SETD2, NR2C2, RAB21, ATXN7L1, SFT2D2, SHPRH, ALMS1, GREB1L, ZNF518B, PDE12, AC000367.1, TEX9, PRR14L, SBF2, ATM, ABCA5, LHFPL5, ZNF41, ZNF790, HDAC8, ZNF37BP, KCNV1,
DNAL1, MKLN1, GOLGB1, REL, ANKRD17, SAR1B, ZNF37A, DMXL2, ZNF557, ZNF571, ZNF148, MOB1B, KDM4C, PGBD2, SYNRG, HOOK3, VTI1A, ZNF519, HIBCH, UGGT2, HLA-L, DNAJC24, SCAI, ZNF654, ZNF606,
ZFP14, OTULIN, RICTOR, PTAR1, IGFL4, ZNF430, ALG11, CHM, JAK2, CLOCK, ARHGAP12, LIN7C, DNAJC10, EXPH5, ZNF460, CCDC66, RUFY2, ADAM32, TMC2, ASPA, RPAP2, HEATR5B, ATRX, AGO3, FRK,
SNX13, DIP2B, ASCC1, STRN, CTD-2311M21.2, ELK4, CDKL5, FSIP2, ZNF264, CEP85L, RP11-646I6.3, STK33, ZNF721, SENP5, TUT4, HACE1, SLC16A7, ZNF136, REV3L, BLTP3B, JMY, ADH4, UBR5, ARIH1, ZNF551,
CCDC148, SPATA6L, ZNF490, WASHC4, ZKSCAN8, LCLAT1, USP53, PYGO1, ZNF33B, NAA25, KCTD18, ZNF483, GOLGA4, ZSCAN30, NOPCHAP1, ZNF652, RIF1, SMAD2, IL6ST, ZNF699, ERV3-1, DPH6, RGPD6, SMC5, RABGAP1L
